Autosomal recessive palmoplantar keratoderma and congenital alopecia
Homo sapiens, Orphanet rare diseases and associated genes

Autosomal recessive palmoplantar hyperkeratosis and congenital alopecia (PPK-CA) is a rare genetic skin disorder characterized by congenital alopecia and palmoplantar hyperkeratosis. It is usually associated with cataracts, progressive sclerodactyly and pseudo-ainhum.

Identifier: ORPHA:1366
Parent terms: is a Ectodermal dysplasia syndrome; is a Autosomal recessive disease with diffuse palmoplantar keratoderma as a major feature; is a Syndromic genetic cataract; is a Syndromic cataract

Associated genes (1):
- LSS (lanosterol synthase): disease-causing germline mutation(s), PMID:35413293
